Organism: Mus musculus
Source: Mouse Genome Informatics, Mammalian Phenotype annotations of single-gene genotypes

Genes whose perturbation gives this phenotype (1):
- Cd22 (CD22 antigen): Cd22<tm2Tft>/Cd22<tm2Tft> PMID:24344237

Phenotype: abnormal peripheral B cell anergy
any anomaly of the processes of B cell anergy that occur outside the bone marrow
Identifier: MP:0008746
Synonyms: abnormal peripheral B lymphocyte anergy; abnormal peripheral B-cell anergy; abnormal peripheral B-lymphocyte anergy
Parent terms: is a abnormal B cell anergy
